MP_IMPAIRED_BALANCE
Mus musculus, MSigDB 2026.2.Mm, Mammalian Phenotype Ontology

reduced ability of an animal to maintain equilibrium

Exact source: MP:0001525

Members (125):
- Fgf14 (fibroblast growth factor 14)
- Polr3gl (polymerase (RNA) III (DNA directed) polypeptide G like)
- Rest (RE1-silencing transcription factor)
- Lyst (lysosomal trafficking regulator)
- Otog (otogelin)
- Ak9 (adenylate kinase 9)
- Napa (N-ethylmaleimide sensitive fusion protein attachment protein alpha)
- Cntnap1 (contactin associated protein-like 1)
- Dscam (DS cell adhesion molecule)
- Clrn1 (clarin 1)
- Ppp2r5c (protein phosphatase 2, regulatory subunit B', gamma)
- Atxn3 (ataxin 3)
- Gmfb (glia maturation factor, beta)
- Dst (dystonin)
- Pjvk (pejvakin)
- Plaa (phospholipase A2, activating protein)
- Slc12a2 (solute carrier family 12, member 2)
- Tor1a (torsin family 1, member A (torsin A))
- Maoa (monoamine oxidase A)
- Vim (vimentin)
- Pycr2 (pyrroline-5-carboxylate reductase family, member 2)
- Htt (huntingtin)
- Nos1 (nitric oxide synthase 1, neuronal)
- Nr4a3 (nuclear receptor subfamily 4, group A, member 3)
- Ltn1 (listerin E3 ubiquitin protein ligase 1)
- Cyba (cytochrome b-245, alpha polypeptide)
- Mapt (microtubule-associated protein tau)
- Lhfpl5 (lipoma HMGIC fusion partner-like 5)
- Slc25a12 (solute carrier family 25 (mitochondrial carrier, Aralar), member 12)
- Pten (phosphatase and tensin homolog)
- Pcdh15 (protocadherin 15)
- Arsa (arylsulfatase A)
- Kcnq1 (potassium voltage-gated channel, subfamily Q, member 1)
- Dab1 (disabled 1)
- Ank1 (ankyrin 1, erythroid)
- Ap1s2 (adaptor-related protein complex 1, sigma 2 subunit)
- Iglon5 (IgLON family member 5)
- Hmx3 (H6 homeobox 3)
- Prrt2 (proline-rich transmembrane protein 2)
- Ifitm1 (interferon induced transmembrane protein 1)
- Psap (prosaposin)
- Htra2 (HtrA serine peptidase 2)
- Pde10a (phosphodiesterase 10A)
- Aff1 (AF4/FMR2 family, member 1)
- Pou4f3 (POU domain, class 4, transcription factor 3)
- Cib2 (calcium and integrin binding family member 2)
- Aga (aspartylglucosaminidase)
- Bloc1s4 (biogenesis of lysosomal organelles complex-1, subunit 4, cappuccino)
- Hnrnph2 (heterogeneous nuclear ribonucleoprotein H2)
- Fam20c (FAM20C, golgi associated secretory pathway kinase)
- Trpv4 (transient receptor potential cation channel, subfamily V, member 4)
- Tcf4 (transcription factor 4)
- Ctnnb1 (catenin beta 1)
- Ndufs4 (NADH:ubiquinone oxidoreductase core subunit S4)
- Myo6 (myosin VI)
- Myo7a (myosin VIIA)
- Ccr10 (C-C motif chemokine receptor 10)
- Kif1a (kinesin family member 1A)
- Arx (aristaless related homeobox)
- Aars1 (alanyl-tRNA synthetase 1)
- Myh10 (myosin, heavy polypeptide 10, non-muscle)
- Cib3 (calcium and integrin binding family member 3)
- Lama4 (laminin, alpha 4)
- Jag1 (jagged 1)
- Aadat (aminoadipate aminotransferase)
- Sptbn2 (spectrin beta, non-erythrocytic 2)
- Grid2 (glutamate receptor, ionotropic, delta 2)
- Sod2 (superoxide dismutase 2, mitochondrial)
- Ctsf (cathepsin F)
- Cers1 (ceramide synthase 1)
- Abca2 (ATP-binding cassette, sub-family A member 2)
- Elp6 (elongator acetyltransferase complex subunit 6)
- Noxo1 (NADPH oxidase organizer 1)
- C1ql2 (complement component 1, q subcomponent-like 2)
- Nox3 (NADPH oxidase 3)
- Tmie (transmembrane inner ear)
- Slc26a4 (solute carrier family 26, member 4)
- Hgs (HGF-regulated tyrosine kinase substrate)
- Ush1c (USH1 protein network component harmonin)
- Wasf1 (WASP family, member 1)
- Srrm4 (serine/arginine repetitive matrix 4)
- Scn8a (sodium channel, voltage-gated, type VIII, alpha)
- Neurod4 (neurogenic differentiation 4)
- Kif14 (kinesin family member 14)
- Atp2b2 (ATPase, Ca++ transporting, plasma membrane 2)
- Pah (phenylalanine hydroxylase)
- Gnas (GNAS complex locus)
- Espn (espin)
- Hsd17b2 (hydroxysteroid (17-beta) dehydrogenase 2)
- Grin2c (glutamate receptor, ionotropic, NMDA2C (epsilon 3))
- Ercc6 (excision repair cross-complementing rodent repair deficiency, complementation group 6)
- Ddhd2 (DDHD domain containing 2)
- Afg3l2 (AFG3-like AAA ATPase 2)
- Ank2 (ankyrin 2, brain)
- Trpc3 (transient receptor potential cation channel, subfamily C, member 3)
- Bloc1s6 (biogenesis of lysosomal organelles complex-1, subunit 6, pallidin)
- Bdnf (brain derived neurotrophic factor)
- Clp1 (CLP1, cleavage and polyadenylation factor I subunit)
- Myo5a (myosin VA)
- Spg7 (SPG7, paraplegin matrix AAA peptidase subunit)
- Ireb2 (iron responsive element binding protein 2)
- Tomt (transmembrane O-methyltransferase)
- Rora (RAR-related orphan receptor alpha)
- Atp7a (ATPase, copper transporting, alpha polypeptide)
- Sacs (sacsin)
- Gas1 (growth arrest specific 1)
- Robo3 (roundabout guidance receptor 3)
- Kcnj10 (potassium inwardly-rectifying channel, subfamily J, member 10)
- Lpin2 (lipin 2)
- Dlg4 (discs large MAGUK scaffold protein 4)
- Lepr (leptin receptor)
- Vangl2 (VANGL planar cell polarity 2)
- Sptbn4 (spectrin beta, non-erythrocytic 4)
- Camk2b (calcium/calmodulin-dependent protein kinase II, beta)
- Cacna1a (calcium channel, voltage-dependent, P/Q type, alpha 1A subunit)
- Kcna1 (potassium voltage-gated channel, shaker-related subfamily, member 1)
- Sgce (sarcoglycan, epsilon)
- Pex2 (peroxisomal biogenesis factor 2)
- Grm1 (glutamate receptor, metabotropic 1)
- Fbxo41 (F-box protein 41)
- Hcn2 (hyperpolarization-activated, cyclic nucleotide-gated K+ 2)
- Epm2a (epilepsy, progressive myoclonic epilepsy, type 2 gene alpha)
- Reln (reelin)
- Itpr1 (inositol 1,4,5-trisphosphate receptor 1)
- Abcd2 (ATP-binding cassette, sub-family D member 2)
